GO term: acetylcholine binding
Species: Canis lupus familiaris
Database: Gene Ontology annotations
Description: Binding to acetylcholine, an acetic acid ester of the organic base choline that functions as a neurotransmitter, released at the synapses of parasympathetic nerves and at neuromuscular junctions.
Identifier: GO:0042166
Parent terms: is a cation binding
Aspect: molecular function
Evidence codes: IEA electronic annotation

Genes annotated directly (4):
- ACHE (acetylcholinesterase): enables, IEA
- CHRNB1 (cholinergic receptor nicotinic beta 1 subunit): enables, IEA
- CHRNB2 (cholinergic receptor nicotinic beta 2 subunit): enables, IEA
- CHRND (cholinergic receptor nicotinic delta subunit): contributes to, IEA
